positive regulation of corticotropin secretion
Sus scrofa, Gene Ontology annotations

Any process that activates or increases the frequency, rate or extent of the regulated release of corticotropin hormone from a cell.

Identifier: GO:0051461
Synonyms: positive regulation of ACTH secretion; positive regulation of adrenocorticotropic hormone secretion; positive regulation of adrenocorticotropin secretion; positive regulation of adrenotropic hormone secretion; positive regulation of adrenotropin secretion; positive regulation of corticotropic hormone secretion
Parent terms: is a positive regulation of multicellular organismal process; is a regulation of corticotropin secretion; is a positive regulation of peptide hormone secretion
Regulates: positively regulates corticotropin secretion
Aspect: biological process
Evidence codes: IBA biological aspect of ancestor; IEA electronic annotation; ISS sequence or structural similarity

Genes annotated directly (4):
- CRH (corticotropin releasing hormone): involved in, ISS; IBA; IEA
- CRHR1 (corticotropin releasing hormone receptor 1): involved in, IEA
- UCN (urocortin): involved in, IBA; IEA
- GHRL (ghrelin and obestatin prepropeptide): involved in, IEA
